FOXC1 (forkhead box C1)
Homo sapiens, ChEA3 tissue library, fibroblast

Content: genes co-expressed with the factor in samples of this tissue

Co-expressed genes (300):
POU4F1, PDX1, BARHL2, E2F6P4, CLEC4F, HEY1, CDX2, RP6-24A23.6, RHOXF1P3, LBX1, ZNF703, AMOT, SPDYC, HOXB9, RPS2, ZNF768, PRDM13, HOXD13, IRS4, NKX2-5, HMX1, EN2, NKX2-4, DUSP15, CD207,
RADX, NUP62CL, SHISA8, CYP4F32P, GBX1, SPINK2, HAPLN2, RPS4X, DADB-110M10.7, XXBAC-BPG32J3.19, SMIM45, CA2, ESX1, TSC22D3, RHOXF1, HS6ST2, RPL39, CBY2, PRSS30P, FOXN4, BCOR, GSTM3P1, MAGEB18, FLT4, CSNK1E,
IGLVIVOR22-1, CEBPG, RPL41P2, H1-0, OLIG1, PYGL, KRTAP19-1, CEBPA, NHLH2, SLCO6A1, EMD, FOXRED2, CKMT1B, H2BW1, SETD1A, PARP1, DMRT3, RPL4, GPR27, SCML1, CA8, RHOXF1P1, DUSP9, ZCCHC12, CSPG5,
TOMM20, DHFR, ZNF503, CDC25A, AP000936.1, PRR14, ZNF664, RPL36A, HES4, ZNF24, FAM199X, TUBBP5, MAPK15, EEF1G, CRYGD, PRRT4, ALDH5A1, CDC7, MAGEA2B, PAN2, MST1, OR4C5, SOWAHA, RP11-178C3.6, RP11-107P7.6,
CTD-3018O17.5, HELT, RP4-803A2.2, PABPC1L, AC140076.1, CDT1, PYCR2, RPL29, RASGEF1C, CHCHD4P4, YBX3, FAAH2, RPL37P25, SYNGR4, EXO1, SEPHS2, RP11-524O24.2, CABIN1, RP11-2C24.9, SLAIN1, EZHIP, HDAC1, AGAP3, NUP133, EPHA7,
KLHL14, COQ8A, GDI1, RBM11, MAZ, SLC44A5, USP1, TAF5L, RP11-40C6.2, MNX1, CKMT1A, DDX17, TP73, JAG2, ZNF711, ALG1L10P, HOXC13, RP11-364B14.3, DUS1L, GPC3, RAC3, ATF4, NOXA1, SMOC1, RNF138,
ISYNA1, PHF10, TMEM74B, AL589743.1, LRGUK, RNF40, BMP7, DSC3, RP11-262M14.2, RP11-210N13.1, AGER, CSAG3, AC073464.7, VARS2, YARS1, RP11-367H5.8, ATF3, MAGEA2, HOXD10, ASNS, ARL4AP2, PLS3, MAGEB2, PPP1R8, MKNK1,
DIPK1B, RP11-668G10.2, DLX4, GTF2IRD1P1, AK2, OLIG2, CYP4F33P, COL2A1, RPS6, CKB, RPL7L1, RPS9, RP11-392E22.5, MST1P2, MECP2, SRSF5, LONRF3, NKRF, LUC7L2, MAU2, CFAP144P1, DACH1, BEX2, CEP162, FBRS,
ALX1, TUT7, ADCK2, TRAV19, POLH, TAS2R2, RNF187, RPS8, RPL7A, MIEF1, CALCB, FBXL3, KHDRBS1, MPI, LMTK1, ZNF777, OR52V1P, RPRD1A, MYO3A, SNX10, HNRNPA0, PNMA8A, SSUH2, DDIT4, SEPTIN1,
USP33, TBC1D10B, BRD2, KHSRP, RPL13, MAPK8IP2, GRK6, ZBTB33, C2orf72, ABCD3, HNRNPA3, POLG, VHL, LRFN1, AL355480.4, DENND6A, PBX2, LHX6, ZNF211, RPS17, VASH1, ZBTB9, TMUB1, PRCC, RPL26,
CSPG4P12, SMC1A, TMLHE, REP15, ABCC8, HIRIP3, TBC1D4, SGSM3, ZNF518A, RP1-99E18.2, DPYSL5, ADAMTS13, LUZP4, RPL3, MAML1, GOLGA8T, RPSA, RPL24, EEF2, SERBP1, AMZ2P2, MAP7D2, PHF6, JOSD1, RBM26,
DIS3, NUP210, EBF4, SNRNP70, SESN2, RHOB, ZNF282, BCORL1, PYGO2, CSNK1D, PIM3, MZT1, SIX2, DERL3, SPEN, C1orf35, MDC1, TRIM11, EMX1, PABPC4L, MPPED1, WDR26, PWWP3B, EGLN1, RP13-346H10.2
